irritant dermatitis
Rattus norvegicus, Alliance of Genome Resources disease annotations

A contact dermatitis that is characterized by a cutaneous inflammatory reaction to repeated contact with an irritant substance, friction, liquid, or adverse temperature that interacts with the skin and often has symptom erythema, edema, scaling, pain, pruritis, or burning sensation.

Identifier: DOID:2772
Synonyms: irritant contact dermatitis; irritant dermatitides; primary irritant dermatitides; primary irritant dermatitis
Parent terms: is a contact dermatitis
Evidence codes: IEA electronic annotation; IEP expression pattern

Associated genes (2):
- Flg (filaggrin): implicated via orthology, IEA based on FLG (Hsa)
- Il4 (interleukin 4): marker, IEP PMID:19690449
